Organism: Homo sapiens
Source: Harmonizome dataset Klijn et al., Nat. Biotechnol., 2015 Cell Line Gene Expression Profiles
Set type: cell line
Association: gene-cell line associations by differential expression of gene across cell lines
Measurement: gene expression by RNA-seq

High expression (1333):
PHC1, ZNF398, IQSEC2, DNMT3B, NCDN, ZNF483, ZNF589, ZNF281, GPATCH3, ARID3B, SINHCAF, MIDN, TCF7L1, DCP1B, AGO1, POU5F1, HNRNPU, MDN1, AURKC, PALS2, YBX3, RNF216P1, SETD4, FOXO4, SEPHS1,
CDC25A, AMER1, ZMYM3, DNMT3A, OAZ2, BCL9, SPINDOC, LOC642846, PODXL, SNRNP40, ORC1, GLIPR1L1, VASH2, IL17RD, LARP7, TMEM266, CCDC77, NOP2, DDX12P, ITSN1, MIER2, KLHL7, MAGOHB, RAD51AP1, BEND3,
WBP11, RBM10, CRY2, DDX11, ZNF202, ZNF738, NR6A1, ACVR2B, LDHB, TUBB2A, YBX3P1, MUTYH, KDM8, NASP, TEAD4, MTA3, SEMA6A, DDX47, ZNF384, VAMP1, KLRA1P, MRPL51, KNOP1, SSBP3, AKAP3,
ATN1, PARP1, ZNF35, NKAIN1, ZFR2, RRP9, ZNF496, C12orf43, PIF1, STRAP, SNURF, ANGEL2, SNRPN, CA14, YTHDF2, PAXBP1, JADE1, UBFD1, ITFG2, FAM86FP, ZNF732, MIR4321, NACC1, POU2F1, DHX37,
CACHD1, ZNF426, FUS, DPH2, SRRM1, RASL10B, AMH, SERBP1, LOC100129215, ZFHX2, RAD52, KPNA6, NLGN3, SART3, LRP4-AS1, SIPA1L2, SHISAL2B, TFCP2, XKR8, DCAF15, SMARCD1, COA7, GMEB1, LRP4, FOXH1,
FBXL14, TSPAN18, SAFB2, GPR19, CSKMT, EMG1, VANGL2, GNL3L, FLJ13224, ATXN7L1, RBM14-RBM4, EMILIN3, COPS7B, CHAF1A, FLVCR1, ZNF425, GNB3, IWS1, LARS2, REXO1, RBM14, URB2, ZBTB3, LRP6, CCDC71,
MLF2, ZNF708, FKBP4, RNF2, GSPT2, SRSF10, SAFB, LUC7L, BBS1, IFFO1, RRP1B, PRAG1, YJEFN3, ABCA11P, BICRA, POLA2, IGDCC4, BBS4, AEN, SAMD1, ZNF578, PABPN1, API5, RHNO1, SET,
GTF3C2, HNRNPM, PGRMC1, PALB2, QTRT2, CCAR2, SF3A3, AKAP7, TLE1, NONO, KDM2B, USP5, ZCCHC17, PRR22, TERF1, AKIRIN1, DIDO1, BMPR1A, ING5, TENT5B, KLRG1, LOC100129361, U2AF1, ZNF649, ITGB1BP2,
ROR1, CTXN1, TBX10, FOXM1, SNIP1, SNORD79, SMO, HMGN1, MIS18A, IGF2BP1, TYRO3, NRIP2, RRP1, GTF3C2-AS1, RYR3, ZNF81, FBXO36, LOC439994, RBPMS, WDR77, PRR12, KLF16, ATG4B, BCL2L2-PABPN1, SNORD76,
H3-3A, RBM19, AMT, ZNF778, ZNF48, ZNF200, N4BP3, KAT7, ZBTB39, GNG13, LRRC40, PDGFA, POLR3E, GNL2, NCOA5, HEMK2, SCARNA12, ZNF93, GTF3C1, POLR1A, LCTL, PAPOLG, SH3GL1, C2CD5, RBFOX3,
CAPN11, PRH1-PRR4, ZNF408, UBAP2L, MSANTD2, PHB2, LRRC47, LOC100507424, SYNGAP1, VPS33A, FAM86EP, UQCRH, TMEM222, YBX1, PTBP1, SLC5A6, BICD1, SUGP1, FKBP1B, FANCD2, GAL3ST3, TRMT1, PRPS1, RYBP, CACTIN-AS1,
PPP1R3F, RPAP1, C1orf52, TGIF2, SNORD74, SLC2A3, SMG5, AMBRA1, KLHL25, ABHD17B, TEDC2, DBN1, ETV3L, PHGDH, ARID1A, ZC3H18, ZNF75A, CAVIN4, TMEM63A, KDM5A, NRN1L, NUTF2, SFPQ, GABBR1, RFX1,
TULP3, SFXN5, HIP1, MSI1, UNC119B, BRPF1, CHFR, DMAP1, NUDC, ZNF876P, CACTIN, TKT, RANBP3, MRS2, CHTOP, CEBPZ, TMEM39B, ZNF154, SLC38A7, ETV3, ZNF850, YARS2, SETD1A, ACVR2B-AS1, MIR4745,
AASS, MAGI1, DHX9, RAD54L, PUM1, SPTBN2, SMARCA5-AS1, CHERP, ZNF462, TET1, SMARCC1, PMF1, MAD2L2, PLCH1, RNF220, HECTD3, CSDE1, CBS, CAPN10, MSH2, ZNF300, LINC00467, NVL, UROD, TTC4,
ACSBG1, TYW3, ZNF587B, NCAPD2, GATAD2A, SLC16A1, SURF6, C12orf60, METTL13, C19orf44, MARCKSL1, PIAS4, CHD4, UMPS, PMF1-BGLAP, SELENOH, ZNF691, PCNX2, BEX3, LINC01278, MEX3B, PPP1R8, SNORD44, PIPOX, ADAM1A,
TUBB2B, TOE1, SF1, DAGLA, CDK10, PPIEL, EFNA4, ALG6, ACAD8, YAE1, ZNF616, ZSCAN20, LILRB3, DLG2, MT1X, MROH7-TTC4, DDX31, PUS1, RNPS1, FGFR3, SPNS1, RCOR2, CCDC157, RBPJ, ZNF551,
SRSF11, BSCL2, KCNMB4, PDZD4, NATD1, BRD4, CDC14B, SMPD5, NAALAD2, HMGA1, BCAT1, PAK1, WBP11P1, FLNC, INO80D, RHBDD3, RFWD3, OBSCN, TSSK6, MED22, PHOX2A, NUDT1, ZNF625-ZNF20, ZNF195, STK11IP,
FTCD, TNRC6A, ARRDC1-AS1, PDHB, LOC100379224, PEX5, FAM120A2P, RIMKLB, TSC1, RBM4, CSNK1G2, SNORD47, ZNF10, FGFR1, TEX10, KHSRP, SFSWAP, PLEKHA8, HSD17B10, RND2, PARS2, SOCS1, SF3A2, ZNF134, ZSCAN25,
NCKAP5L, ETV4, RASL11B, SRRM2, NUP35, SYT2, PLXNB1, FBXL19, FXN, SMAD7, TMEFF1, DAZAP1, PSKH1, ZNF786, NT5DC2, TTF2, USP42, NUCLEOLIN, HIC2, KIF7, GTF2F1, COL18A1, EYA3, DOHH, CSTF2,
DIAPH2, OBSL1, NUP133, NEO1, SCLY, ZXDB, ADAMTS13, KLHL42, HS6ST1, TIGAR, DHX57, ZNF143, ZSCAN2, MIR4442, TSPAN6, CCNT2-AS1, LINC00641, PPAN, BTF3L4, UQCRHL, CNIH3, RGS5, RAB28, USP28, DNM1L,
ZNF559, TAF1C, SF3A1, ZNF263, SLC25A22, PRKAB2, TMEM88, SNAPC4, FOXJ2, RUVBL1, GTF3C4, WDR18, ZNF678, ZNF669, ZDHHC11, GLYR1, TBC1D13, ZNF697, RNF44, ZNF219, UTP20, HNRNPLL, GPATCH4, SAP130, CAPRIN2,
ZIC2, SIKE1, CC2D2A, DEAF1, DLEC1, PROCA1, ITGA9, QRICH1, SNORD78, IPO5P1, EARS2, FGD4, RAD54L2, CDCA3, SOCS2, RESF1, ID2-AS1, ALG10, MEX3A, EHMT2, NODAL, ANKS3, GLMN, FBXW8, KYAT1,
FAM131B, CFAP410, TRIM54, C1orf35, PPRC1, DRC2, SEMA4C, PPAN-P2RY11, PJA1, THOP1, MSANTD3-TMEFF1, ZNF783, UNC5B, IL18BP, AIRIM, GFER, POLE, INAVA, CYP20A1, DYRK3, ILF3, BRD3, ING4, SPATC1L, SRSF7,
PHF23, SMARCA4, ZC3H4, NACC2, TRIM17, FEM1A, DTL, ZNF362, PLEKHA5, SLC25A38, ARIH2, SCAF4, TBKBP1, SMYD5, LOC100506504, RCE1, CCDC150, PRPF38A, PFAS, RPF1, ZNF620, FERRY3, RAB11B, USF1, CEP78,
NAA40, CTSV, PTCH1, WDR3, ZFTA, ST3GAL2, ZNF101, JARID2, P2RY11, STK36, LOC100127974, TMEM183A, LOC100130548, TTYH1, TMEM177, PTDSS2, P3H3, CCDC138, EIF4E2, MIR4700, LOC100507346, YJU2, ZNF273, SON, PYCR2,
QTRT1, GLI1, MFAP2, ZNF142, SOX13, SETD6, MTF2, LOC100289092, PMS1, ZNF562, WEE1, ZNF681, SNORD75, ZWILCH, STK35, MIR17HG, MAK16, DESI2, CDC34, SMG7, CNOT9, GIGYF1, PASK, CARHSP1, YRDC,
THRAP3, TIA1, CHST7, CCNF, PIANP, ALG1, FGD5, CNN2, ETNK1, LOC100288123, SH2B1, TNPO3, MT1F, POLRMT, MFGE8, TDG, LOC732360, MAP1S, GNPAT, CRY1, IPO8, CFAP298, B4GALNT4, CCNT2, DGKZ,
POLR3D, UNC13A, ALMS1, WDR4, SLFNL1, ITGA7, NOTCH3, ZNF618, NOL6, POU6F1, ZNF714, WDR6, BRSK2, POLR3B, DOT1L, MORC2-AS1, ALPK3, ZNF197, PRKAR1B, INTS13, LRP8, SOX12, ACTR3B, M6PR, AP2M1,
CYB5R5, CAPN15, CCDC181, NDC1, CXADR, ELOF1, RNF20, FUBP1, NELFA, LRP1, MEIS3, EIF4G1, GYG2, UBP1, SNORD29, SCML2, FEZ1, ZMYM4, KCTD7, PWP2, KNDC1, LCA5L, FAM193B, GET4, ZNF91,
WDCP, AIF1L, GLDC, SGO1, DNAAF5, CTCF, TELO2, TRIM59, TTLL4, GAPDH, BRD3OS, PLEKHJ1, STAR, LOC284600, SBK1, ZNF513, KIAA1958, GTF2I, FAM86C1P, SLC25A26, PHF8, RPL36A, BGLAP, MSTO2P, ZSWIM4,
GNRHR2, ISCA1, MYBL2, C19orf25, SNX12, CPSF7, CELF1, HTT, BAMBI, LRRC41, MUC12, MIR1909, WDR33, PLPPR3, SNORA64, CHTF18, FHL3, PPP2R1B, ADAT3, CHD7, SLC26A6, PIERCE1, PRDX4, CTRL, AUH,
FTX, TGS1, BORCS5, NDUFAB1, IGSF9, GPATCH2, ZCCHC4, ATP5IF1, RBM15, ZNF92, SPATA33, ITM2C, DDB1, ZNF286A, HINFP, SETD1B, ZNF571-AS1, MIR3940, FLRT1, ACTR8, PSMG1, LAS1L, LINC00265, HELLS, PDE6B,
IGFBP2, NREP, ZNF611, RRP15, EIF2B4, NAA60, KRAS, NME4, NUAK1, SYDE2, LOC728743, BCOR, ZMYM1, TSPAN9, ZNF493, PRPF19, TOMM7, MGRN1, GON4L, HNRNPA1, PRRC2C, DUSP16, TSR2, SERPINB9, ANKRD11,
CTPS2, UBE2F-SCLY, ACIN1, HK1, PAXBP1-AS1, CLN8, NDUFA9, FLAD1, ZNF880, CTPS1, TRMT44, SP4, RBM8A, XAB2, ARHGAP1, EXTL2, PBDC1, NDUFAF7, RRP12, INPP4A, AEBP2, TAF6L, HEATR1, SIX5, ZNF84,
SECISBP2, RPSA, RAB3GAP2, PACRGL, RNF126, LANCL2, WIZ, CLSPN, CDK9, GRIP2, CDK13, ZNF875, FZD5, MCM3AP, SGTA, TTI1, TRIM6, TMEM151B, CYB5R2, PRMT7, GPX1, LOC493754, ZMYND8, NUCKS1, CDKN1C,
TTI2, CROCC, KIF15, FABP3, GOLT1B, DTX3, FGD1, KLHL18, SEMA6C, TACC3, ZNF253, RAG1, ZNF646, RAB11B-AS1, GDF1, SNORD22, ZNF414, ZNF107, MAN1C1, ZNF69, MSTO1, THEM4, YBEY, ZSCAN21, USP19,
RN7SL1, ADM5, DHCR24, LMNB2, THYN1, NISCH, FRAT2, RABL6, CSRP2, DUSP12, PAX6, C12orf57, WIPI2, ZNF85, DDX19A, INO80E, PUS7, POMK, C21orf58, QPRT, CEP162, UTP25, CREBBP, GABARAPL1, CCNJ,
CCDC102A, ZNF532, YTHDF1, RRS1, FOXO3B, NOP58, TBL1X, SMC1A, PPP2R1A, LOC90784, ZNF561, SCN8A, VAC14, ELL, FNBP1L, SNRPF, TLCD3B, PINX1, PANK1, WDR12, TEAD2, BRICD5, ZNF232, DCTN5, ELP6,
BMP8A, KIF5A, ACCS, ARHGEF9, ZNF20, TFAP4, UBALD1, FANCD2OS, APOE, ZNF726, FAM161A, NRDC, VWA5A, NDOR1, RHOT2, CCDC86, ZNF239, ARRB1, GNG4, MCRS1, SF3B4, TRMT61B, STON2, LSM7, RBBP4,
GRIK5, LIG3, PUM3, IST1, DIPK1B, PPP1CC, AKAP8, TAF1A, EPHB4, EHMT1, ERI3, SLC25A13, MDK, KIAA0319L, SPRN, CACNA2D2, ANKRD19P, TGIF1, INTS1, NUDT16L1, TTF1, MMP24, JPH3, PLEKHO1, PNMA2,
TIMCC, NHLH1, HDAC7, PRODH, ZNF224, SRSF4, SPAG17, DRC8, TMEM250, CCDC66, ZNF124, DGCR8, DDX23, ABI2, ZRANB2-AS1, CMAS, PBX1, CEL, RPS26, SYN1, ZNF566, MAGOH, COMMD4, FLVCR1-DT, MFAP4,
AIMP2, WWC3, SNORD30, MAPK7, CGNL1, SPARCL1, ZNF670, NECAP1, REX1BD, CLHC1, STAB1, RBBP6, NECTIN1, CERS1, SEMA3F-AS1, HCFC1, TICRR, DHODH, PMAIP1, WNK1, STK25, ZNF605, TRIM24, GNG5, ZNF326,
ZNF814, SIRAL1, FREY1, LRGUK, TCOF1, HSDL2-AS1, ZNF141, LOC100505666, NDUFV3, SLX9, VWCE, ZNF182, KCNC4, IFT140, ASNSD1, RBM15B, PIMREG, ZNF609, ATIC, HUWE1, LOC100507373, SRCAP, GPR75, COL2A1, TAGLN,
PTBP2, SNHG12, MYH10, KDM4A, MASTL, CHN1, MECR, LSM4, PABPC4, FBXO10, FBXL12, FAM20A, ZNF675, CHIC1, ZNF512, GPM6B, TARBP2, SMPD4, SLC25A53, RECQL, ACHE, TMEM41B, ENAH, SPPL2B, TRIM45,
C2CD2, DYSF, MED26, ZNF687, SKIL, PLEKHG2, TSEN2, MED16, WDR73, ZNF445, MCOLN1, ZNF670-ZNF695, S100PBP, SYNGR3, HNRNPD, GAPDHS, GRHL3, COL27A1, TMT1A, EFNB1, ZNF74, CZIB, FBXL18, RPS2, LRIG2,
ZSCAN5A, LOC729162, ZNF747, B4GALT2, PIM2, CSRNP1, REXO2, PYM1, LYG2, NAP1L1, SETDB1, SCAP, XPO7, EP400, LSM10, ADGRA3, SNN, NAP1L4, PARP11, COPS7A, CAD, LINC01089, DYRK1A, DIP2A, DNAJC8,
RBM6, RAF1, DDX11-AS1, SKI, ERCC6L2-AS1, TRIM33, ATPAF1, CCDC74A, ITPKB, VPS72, BRAT1, ARMC6, LNP1, PRDX6, SLC8A2, SRRT, RHBDL3, PDE2A, DHX15, GPC2, IP6K2, TAF6, RBM34, ZNF213-AS1, MIR573,
TIMM44, PLK1, DAGLB, DUS3L, EIF4EBP2, METTL1, NRXN2, ENTR1, CDKL5, HDGFL2, PAM16, GPSM1, XPR1, PLPP3, GBA2, BANP, EXTL3, OAZ3, DHX34, TRAPPC2L, ERCC6L, MIR943, MRPS26, SERPINH1, NOC4L,
SEC24B-AS1, SHQ1, ZNF121, ASTN2, RNF166, ZBTB37, TRIM11, E4F1, EIF1B, TERT, CARNMT1, INTS9, SNORD81, ATF7IP, POGZ, ORC6, SRSF9, MTG1, PLCXD1, SCUBE3, B3GNT7, WASF2, FAM193A, PEG10, EIF4E3,
DERA, GTPBP3, PDPR, SNORD27, HYAL2, DDX39B, GFPT2, PRICKLE1, KRI1, DEDD, RCL1, GRB10, ING1, ZNF282, TMEM253, GNG3, ORC2, C8orf58, SNORD2, ATG16L1, PLEKHG4B, ADAMTS7, ZBED11, STX18-AS1, NUP93,
CHEK1, ECPAS, DDX51, ZSCAN5B, SNORA61, NSL1, LOC652276, MRPS21, DNAH14, ZNF674, STON1-GTF2A1L, UST, SNAP47, UCN, SPSB2, MIR761, TIMM17B, IGF1R, NAV2, POLD3, AP3D1, ABL1, DCHS1, PTPRS, ZNF8,
AUTS2, SNORD77, MGC27345, FZD3, PGAM1, LOC100506551, ATP6V1G2-DDX39B, METTL21A, PPIG, HOMER1, SIN3B, PDCD11, MCL1, VLDLR, ACER2, LRRC8A, MOB3B, UBE2G2, UBA1, MPP2, CNIH2, TOP6BL, SLC7A5P2, VCF2, CELF5,
MED12L, MED20, ZRANB2, LCMT1, TPI1, SHROOM2, FAM32A, MORF4L1, ARHGEF11, SEPTIN11, TLL2, RABEPK, TLN2, SLC25A34, ZC3H12B, CSRNP2, DHX38, RPUSD1, FNDC5, PRDM10, ZNF416, LPCAT3, RCC1L, BCAR1, MRPL32,
EXOSC2, LOC389906, NES, ZNF746, UNC79, NR2C1, GOLGA2P7, ZNF775

Low expression (285):
ZNF707, UBXN1, AGGF1, IGIP, RHBDD1, SIRT2, ZNF280D, ZNF575, FBXL8, TRADD, TMEM9B, PSME1, CAT, CBX8, EID1, BAD, MAPK3, BTN3A2, C6orf89, ZFAND1, PURA, ZNF436, HSF4, ZHX1, FYTTD1,
OTX1, CALCOCO2, EML3, OTUD6B-AS1, SLMO2-ATP5E, CAMTA2, ACBD4, TFEB, AGFG2, FBRS, OXSM, MIR3614, CCDC125, DAZAP2, COMMD3, PSME2, CYTH1, PRR34, IFIH1, DCXR, COG1, JUNB, CKLF-CMTM1, APPBP2, PRKAA1,
UBE2B, MIRLET7BHG, SPOP, ERO1A, OSGIN2, TVP23B, SNX16, ZNF410, CKLF, BTN3A3, KLHDC10, MARCHF5, SEL1L, MBNL1, FP6628, CATSPER2P1, THUMPD2, PEX11B, NCOA7, TIFA, PRICKLE4, TRIM25, GFM2, RFNG, YIPF4,
MOB3C, ATP5F1EP2, SMIM29, MALINC1, MLLT6, PRR34-AS1, ABHD15, MTDH, ANXA2R, DCAF6, JOSD1, ABHD14B, LNPEP, ROM1, COMMD3-BMI1, PLP2, PPARA, TMEM267, EOLA1, NAA20, UBL4A, CREBRF, SAR1B, ADK, NUCB2,
KDM1B, MCTS2, THAP6, IRAK4, ATP5F1E, SPRYD7, PIGZ, TMEM62, FAM91A1, LBX2, SPPL2A, FAM111B, LDHC, EXOC6, MAMSTR, YAF2, SUN2, TAPBP, CNTD1, WASHC3, MIR1229, DHRS1, FBXO4, ADCK2, RAB22A,
KCNMB3, CPNE3, IDH3A, ABCB9, TICAM1, GOLM2, F12, LIN54, RGS9BP, TSLIG3C, OSR2, HOXA5, SIL1, NBN, LIN37, MIR1825, GINM1, PTGR3, ASB8, TM4SF19, C5orf24, RAD51B, CHMP2A, MIR548D1, SDHA,
STK4-DT, ISOC2, HERC3, ZNF524, UFL1, ACYP2, CNIH1, TEX264, FBXL17, ODAD1, SNX14, MRPS28, CSNK2B, RELA, TLR9, TMEM161B, RXRB, LYST, LOC284023, TBC1D10A, FNIP1, RNF103, IFI35, MBNL1-AS1, CYB5R4,
BLOC1S3, NBR1, ABHD3, HMGCL, CBLN3, CBX7, DDN, WHAMM, SYTL3, HIPK3, RMDN1, BNIP1, HMGN4, SLC26A4, HIBCH, PSMB8-AS1, BMI1, TMEM44-AS1, LINC01588, RNF5, IL10RB, VAMP7, ZBTB42, LOC153684, POLR3GL,
MEGF9, DNASE1L1, CHRAC1, TMUB2, NTAQ1, RN7SK, DHDH, LRRC46, LRRC57, TMEM102, TEX2, SEC14L2, TICAM2, HMGN2P46, PRELID3B, CBX4, COMMD8, MXD1, SIX1, DNASE2, ZNF800, RING1, HSPA6, ZFYVE28, SCAPER,
TDRD7, ANKRD37, CDK19, BECN1, ATAD2, RNF6, AKR7A2, ATOSA, UBA6-DT, CPLANE2, ATF6B, ZFAT-AS1, HPRT1, GLCE, PLEKHM1P1, DBP, ACOX1, PNRC1, MBD2, C17orf100, LOC390937, XRN1, GGNBP2, APOL6, RAP1A,
CIMAP1B, POLK, PGBD4, C4orf33, SNAP29, CDKN2D, PRPSAP1, NSMCE2, RIPK2, MANEA, MIR4680, PIGH, ANGPTL6, LOC100132272, TMEM14A, FAM161B, SLC10A3, ZFAND2B, ZFYVE19, MIR4315-2, LINC00910, DUSP18, ZHX1-C8orf76, DDIT4, CARD8-AS1,
ERBIN, NAPG, TANGO2, PCK2, LYRM2, GMDS-DT, ETV2, DENND4A, PLEKHM1, CYP3A7

Gene list: NTERA-2
A human embryonal carcinoma (EC) stem cell line used as a model system for the study of neuronal differentiation (Experimental Factor Ontology, EFO_0002959)
